Gene list: PMC6815046-13073 2019 678 MOESM3 ESM.xlsx-ASH1L-Unnamed 0 ASH1L
Species: Homo sapiens
Database: Enrichr library Rummagene transcription factors
Study: PMC6815046
Set type: gene sets mined from supplementary tables of open-access papers
Resource: https://rummagene.com/

Genes (46):
- YWHAG (tyrosine 3-monooxygenase/tryptophan 5-monooxygenase activation protein gamma)
- BCR (BCR activator of RhoGEF and GTPase)
- BOD1L1 (biorientation of chromosomes in cell division 1 like 1)
- GAPVD1 (GTPase activating protein and VPS9 domains 1)
- GIT2 (GIT ArfGAP 2)
- UBC (ubiquitin C)
- WAC (WW domain containing adaptor with coiled-coil)
- UBQLN4 (ubiquilin 4)
- UBQLN1 (ubiquilin 1)
- ARHGAP35 (Rho GTPase activating protein 35)
- USP7 (ubiquitin specific peptidase 7)
- PPP2R1A (protein phosphatase 2 scaffold subunit Aalpha)
- TSC1 (TSC complex subunit 1)
- NUFIP2 (nuclear FMR1 interacting protein 2)
- ZDHHC17 (zDHHC palmitoyltransferase 17)
- ANKRD11 (ankyrin repeat domain 11)
- NCOR1 (nuclear receptor corepressor 1)
- ATXN1 (ataxin 1)
- SRC (SRC proto-oncogene, non-receptor tyrosine kinase)
- MTOR (mechanistic target of rapamycin kinase)
- ASH1L (ASH1 like histone lysine methyltransferase)
- MDM2 (MDM2 proto-oncogene)
- DDI2 (DDI proteasomal shuttling factor 2)
- ZFYVE9 (zinc finger FYVE-type containing 9)
- IKBKB (inhibitor of nuclear factor kappa B kinase subunit beta)
- PDPK2P (3-phosphoinositide dependent protein kinase 2, pseudogene)
- HTT (huntingtin)
- PTPN11 (protein tyrosine phosphatase non-receptor type 11)
- REL (REL proto-oncogene, NF-kB subunit)
- FMR1 (fragile X messenger ribonucleoprotein 1)
- SOCS7 (suppressor of cytokine signaling 7)
- RASA1 (RAS p21 protein activator 1)
- PPFIA1 (PPFI scaffold protein A1)
- BRAF (B-Raf proto-oncogene, serine/threonine kinase)
- KIAA1549L (KIAA1549 like)
- PTPRD (protein tyrosine phosphatase receptor type D)
- HDAC4 (histone deacetylase 4)
- IRS2 (insulin receptor substrate 2)
- RANBP2 (RAN binding protein 2)
- TRAF3 (TNF receptor associated factor 3)
- PDPK1 (3-phosphoinositide dependent protein kinase 1)
- LARP1 (La ribonucleoprotein 1, translational regulator)
- ARHGEF7 (Rho guanine nucleotide exchange factor 7)
- MAP3K13 (mitogen-activated protein kinase kinase kinase 13)
- YWHAB (tyrosine 3-monooxygenase/tryptophan 5-monooxygenase activation protein beta)
- NF2 (NF2, moesin-ezrin-radixin like (MERLIN) tumor suppressor)
